# Everolimus

Organism: Homo sapiens
Source: Enrichr library PhenGenI Association 2021
Set type: genes mapped to variants associated with a trait
Resource: https://www.ncbi.nlm.nih.gov/gap/phegeni

Genes (21):
DCC, STC1, LINC00290, PBX3, KAT2B, COX7A2P2, RPL26P5, USP10, NKX2-6, KCNQ5, RGS4, LETR1, APBA2, RIMS1, STPG2, RNA5SP173, MVB12B, LINC00189, RNA5SP156, HSP90AB2P, RGS5
